# Regulation of insulin secretion

Organism: Rattus norvegicus
Source: Reactome, Enrichment Map gene sets
Note: members projected from human orthologs

Genes (59):
- Abcc8 (ATP binding cassette subfamily C member 8)
- Acsl3 (acyl-CoA synthetase long-chain family member 3)
- Acsl4 (acyl-CoA synthetase long-chain family member 4)
- Adcy5 (adenylate cyclase 5)
- Adcy6 (adenylate cyclase 6)
- Adra2a (adrenoceptor alpha 2A)
- Adra2c (adrenoceptor alpha 2C)
- Cacna1a (calcium voltage-gated channel subunit alpha1 A)
- Cacna1c (calcium voltage-gated channel subunit alpha1 C)
- Cacna1d (calcium voltage-gated channel subunit alpha1 D)
- Cacna1e (calcium voltage-gated channel subunit alpha1 E)
- Cacna2d2 (calcium voltage-gated channel auxiliary subunit alpha2delta 2)
- Cacnb2 (calcium voltage-gated channel auxiliary subunit beta 2)
- Cacnb3 (calcium voltage-gated channel auxiliary subunit beta 3)
- Cd36 (CD36 molecule)
- Ffar1 (free fatty acid receptor 1)
- Gcg (glucagon)
- Glp1r (glucagon-like peptide 1 receptor)
- Gna11 (G protein subunit alpha 11)
- Gna14 (G protein subunit alpha 14)
- Gna15 (G protein subunit alpha 15)
- Gnai1 (G protein subunit alpha i1)
- Gnai2 (G protein subunit alpha i2)
- Gnaq (G protein subunit alpha q)
- Gnas (GNAS complex locus)
- Gnb1 (G protein subunit beta 1)
- Gnb2 (G protein subunit beta 2)
- Gnb3 (G protein subunit beta 3)
- Gnb4 (G protein subunit beta 4)
- Gnb5 (G protein subunit beta 5)
- Gng10-ps1 (G protein subunit gamma 10, pseudogene 1)
- Gng11 (G protein subunit gamma 11)
- Gng12 (G protein subunit gamma 12)
- Gng3 (G protein subunit gamma 3)
- Gng4 (G protein subunit gamma 4)
- Gng5 (G protein subunit gamma 5)
- Gng7 (G protein subunit gamma 7)
- Gng8 (G protein subunit gamma 8)
- Gngt1 (G protein subunit gamma transducin 1)
- Itpr1 (inositol 1,4,5-trisphosphate receptor, type 1)
- Itpr2 (inositol 1,4,5-trisphosphate receptor, type 2)
- Itpr3 (inositol 1,4,5-trisphosphate receptor, type 3)
- Kcnb1 (potassium voltage-gated channel subfamily B member 1)
- Kcnc2 (potassium voltage-gated channel subfamily C member 2)
- Kcng2 (potassium voltage-gated channel modifier subfamily G member 2)
- Kcnj11 (potassium inwardly-rectifying channel, subfamily J, member 11)
- Kcns3 (potassium voltage-gated channel, modifier subfamily S, member 3)
- Marcks (myristoylated alanine rich protein kinase C substrate)
- Plcb1 (phospholipase C beta 1)
- Plcb2 (phospholipase C, beta 2)
- Plcb3 (phospholipase C beta 3)
- Prkaca (protein kinase cAMP-activated catalytic subunit alpha)
- Prkacb (protein kinase cAMP-activated catalytic subunit beta)
- Prkca (protein kinase C, alpha)
- Rap1a (RAP1A, member of RAS oncogene family)
- Rapgef3 (Rap guanine nucleotide exchange factor 3)
- Rapgef4 (Rap guanine nucleotide exchange factor 4)
- Slc2a1 (solute carrier family 2 member 1)
- Slc2a2 (solute carrier family 2 member 2)

Identifier: R-RNO-422356.1
